toxin resistance: decreased (trichothecin)
Saccharomyces cerevisiae S288C, Saccharomyces Genome Database phenotype annotations

Parent terms: is a toxin resistance: decreased

Genes whose perturbation gives this phenotype (120):
- PAC1 (Pac1p): null, homozygous diploid, systematic mutation set PMID:25071194
- MSS2 (Mss2p): null, homozygous diploid, systematic mutation set PMID:25071194
- ARD1 (peptide alpha-N-acetyltransferase complex A subunit ARD1): null, homozygous diploid, systematic mutation set PMID:25071194
- URE2 (glutathione peroxidase): null, homozygous diploid, systematic mutation set PMID:25071194
- PHO2 (Pho2p): null, homozygous diploid, systematic mutation set PMID:25071194
- SPT7 (SAGA histone acetyltransferase complex subunit SPT7): null, homozygous diploid, systematic mutation set PMID:25071194
- VPS16 (tethering complex subunit VPS16): null, homozygous diploid, systematic mutation set PMID:25071194
- VPS25 (ESCRT-II subunit protein VPS25): null, homozygous diploid, systematic mutation set PMID:25071194
- SLX5 (SUMO-targeted ubiquitin ligase complex subunit SLX5): null, homozygous diploid, systematic mutation set PMID:25071194
- FYV6 (Fyv6p): null, homozygous diploid, systematic mutation set PMID:25071194
- YJL175W: null, homozygous diploid, systematic mutation set PMID:25071194
- NUP133 (Nup133p): null, homozygous diploid, systematic mutation set PMID:25071194
- PAF1 (Paf1p): null, homozygous diploid, systematic mutation set PMID:25071194
- PEP12 (SNAP receptor PEP12): null, homozygous diploid, systematic mutation set PMID:25071194
- CHS5 (Chs5p): null, homozygous diploid, systematic mutation set PMID:25071194
- SHP1 (protein phosphatase regulator SHP1): null, homozygous diploid, systematic mutation set PMID:25071194
- SIN4 (Sin4p): null, homozygous diploid, systematic mutation set PMID:25071194
- MDM35 (Mdm35p): null, homozygous diploid, systematic mutation set PMID:25071194
- YNL140C (uncharacterized protein): null, homozygous diploid, systematic mutation set PMID:25071194
- UBP3 (mRNA-binding ubiquitin-specific protease UBP3): null, homozygous diploid, systematic mutation set PMID:25071194
- YDL023C: null, homozygous diploid, systematic mutation set PMID:25071194
- VPS65 (Dubious open reading frame; unlikely to encode a functional protein, based on available experimental and comparative sequence data; not conserved in closely related Saccharomyces species; 75% of ORF overlaps the verified gene SFH1; deletion causes a vacuolar protein sorting defect and blocks anaerobic growth): null, homozygous diploid, systematic mutation set PMID:25071194
- RNR1 (ribonucleotide-diphosphate reductase subunit RNR1): null, homozygous diploid, systematic mutation set PMID:25071194
- AIM10 (putative proline--tRNA ligase AIM10): null, homozygous diploid, systematic mutation set PMID:25071194
- SIN3 (transcriptional regulator SIN3): null, homozygous diploid, systematic mutation set PMID:25071194
- CTK3 (Ctk3p): null, homozygous diploid, systematic mutation set PMID:25071194
- REI1 (Rei1p): null, homozygous diploid, systematic mutation set PMID:25071194
- SLH1 (RNA helicase): null, homozygous diploid, systematic mutation set PMID:25071194
- TOP3 (DNA topoisomerase 3): null, homozygous diploid, systematic mutation set PMID:25071194
- MFT1 (Mft1p): null, homozygous diploid, systematic mutation set PMID:25071194
- MNN9 (mannosyltransferase complex subunit MNN9): null, homozygous diploid, systematic mutation set PMID:25071194
- OPI9 (Dubious open reading frame; unlikely to encode a functional protein, based on available experimental and comparative sequence data; partially overlaps the verified ORF VRP1/YLR337C): null, homozygous diploid, systematic mutation set PMID:25071194
- SPT4 (transcription elongation factor SPT4): null, homozygous diploid, systematic mutation set PMID:25071194
- TAF14 (TATA-binding protein-associated factor TAF14): null, homozygous diploid, systematic mutation set PMID:25071194
- TRK1 (Trk1p): null, homozygous diploid, systematic mutation set PMID:25071194
- ROX3 (Rox3p): null, homozygous diploid, systematic mutation set PMID:25071194
- PER1 (Per1p): null, homozygous diploid, systematic mutation set PMID:25071194
- DID4 (ESCRT-III subunit protein DID4): null, homozygous diploid, systematic mutation set PMID:25071194
- YOR302W (uncharacterized protein): null, homozygous diploid, systematic mutation set PMID:25071194
- SAP30 (Sap30p): null, homozygous diploid, systematic mutation set PMID:25071194
- CHS3 (chitin synthase CHS3): null, homozygous diploid, systematic mutation set PMID:25071194
- GON7 (chromatin DNA-binding EKC/KEOPS complex subunit GON7): null, homozygous diploid, systematic mutation set PMID:25071194
- RQT4 (Rqt4p): null, homozygous diploid, systematic mutation set PMID:25071194
- DBF2 (serine/threonine-protein kinase DBF2): null, homozygous diploid, systematic mutation set PMID:25071194
- SNF5 (Snf5p): null, homozygous diploid, systematic mutation set PMID:25071194
- PAT1 (deadenylation-dependent mRNA-decapping factor PAT1): null, homozygous diploid, systematic mutation set PMID:25071194
- NOT5 (CCR4-NOT core subunit NOT5): null, homozygous diploid, systematic mutation set PMID:25071194
- BRO1 (Bro1p): null, homozygous diploid, systematic mutation set PMID:25071194
- ATG32 (mitophagy protein ATG32): null, homozygous diploid, systematic mutation set PMID:25071194
- SPC72 (gamma-tubulin complex subunit SPC72): null, homozygous diploid, systematic mutation set PMID:25071194
- TOM7 (Tom7p): null, homozygous diploid, systematic mutation set PMID:25071194
- RPL35B (60S ribosomal protein uL29 RPL35B): null, homozygous diploid, systematic mutation set PMID:25071194
- DEP1 (Rpd3L histone deacetylase complex subunit DEP1): null, homozygous diploid, systematic mutation set PMID:25071194
- UBP6 (ubiquitin-specific protease UBP6): null, homozygous diploid, systematic mutation set PMID:25071194
- VPS3 (CORVET complex subunit VPS3): null, homozygous diploid, systematic mutation set PMID:25071194
- CCR4 (CCR4-NOT core exoribonuclease subunit CCR4): null, homozygous diploid, systematic mutation set PMID:25071194
- VPS20 (ESCRT-III subunit protein VPS20): null, homozygous diploid, systematic mutation set PMID:25071194
- POP2 (CCR4-NOT core DEDD family RNase subunit POP2): null, homozygous diploid, systematic mutation set PMID:25071194
- VAC7 (Vac7p): null, homozygous diploid, systematic mutation set PMID:25071194
- DOA1 (Doa1p): null, homozygous diploid, systematic mutation set PMID:25071194
- GAL11 (Gal11p): null, homozygous diploid, systematic mutation set PMID:25071194
- RPL43A (60S ribosomal protein eL43 RPL43A): null, homozygous diploid, systematic mutation set PMID:25071194
- YDJ1 (type I HSP40 co-chaperone YDJ1): null, homozygous diploid, systematic mutation set PMID:25071194
- YDR442W: null, homozygous diploid, systematic mutation set PMID:25071194
- AKR1 (palmitoyltransferase AKR1): null, homozygous diploid, systematic mutation set PMID:25071194
- VPS34 (phosphatidylinositol 3-kinase VPS34): null, homozygous diploid, systematic mutation set PMID:25071194
- PTR2 (Ptr2p): null, homozygous diploid, systematic mutation set PMID:25071194
- ERG4 (delta(24(24(1)))-sterol reductase): null, homozygous diploid, systematic mutation set PMID:25071194
- OCH1 (initiation-specific alpha-1,6-mannosyltransferase): null, homozygous diploid, systematic mutation set PMID:25071194
- ARC18 (Arc18p): null, homozygous diploid, systematic mutation set PMID:25071194
- YML012C-A: null, homozygous diploid, systematic mutation set PMID:25071194
- YJL028W (uncharacterized protein): null, homozygous diploid, systematic mutation set PMID:25071194
- PRP18 (mRNA splicing protein PRP18): null, homozygous diploid, systematic mutation set PMID:25071194
- CTK1 (cyclin-dependent serine/threonine protein kinase CTK1): null, homozygous diploid, systematic mutation set PMID:25071194
- HST1 (histone deacetylase HST1): null, homozygous diploid, systematic mutation set PMID:25071194
- RAD6 (E2 ubiquitin-conjugating protein RAD6): null, homozygous diploid, systematic mutation set PMID:25071194
- SNF2 (SWI/SNF catalytic subunit SNF2): null, homozygous diploid, systematic mutation set PMID:25071194
- MBF1 (multiprotein-bridging factor 1): null, homozygous diploid, systematic mutation set PMID:25071194
- GIM5 (Gim5p): null, homozygous diploid, systematic mutation set PMID:25071194
- YDR433W: null, homozygous diploid, systematic mutation set PMID:25071194
- ATG40 (Atg40p): null, homozygous diploid, systematic mutation set PMID:25071194
- HEL2 (E3 ubiquitin-protein ligase HEL2): null, homozygous diploid, systematic mutation set PMID:25071194
- BCK1 (mitogen-activated protein kinase kinase kinase BCK1): null, homozygous diploid, systematic mutation set PMID:25071194
- CYC8 (transcription regulator CYC8): null, homozygous diploid, systematic mutation set PMID:25071194
- UBP2 (ubiquitin-specific protease UBP2): null, homozygous diploid, systematic mutation set PMID:25071194
- BRE5 (Bre5p): null, homozygous diploid, systematic mutation set PMID:25071194
- LSM7 (Sm-like protein LSM7): null, homozygous diploid, systematic mutation set PMID:25071194
- ERG6 (sterol 24-C-methyltransferase): null, homozygous diploid, systematic mutation set PMID:25071194
- SPT20 (Spt20p): null, homozygous diploid, systematic mutation set PMID:25071194
- HOF1 (formin-binding protein HOF1): null, homozygous diploid, systematic mutation set PMID:25071194
- RPB9 (DNA-directed RNA polymerase II core subunit RPB9): null, homozygous diploid, systematic mutation set PMID:25071194
- VRP1 (Vrp1p): null, homozygous diploid, systematic mutation set PMID:25071194
- VPS4 (AAA family ATPase VPS4): null, homozygous diploid, systematic mutation set PMID:25071194
- SSN3 (cyclin-dependent serine/threonine protein kinase SSN3): null, homozygous diploid, systematic mutation set PMID:25071194
- AAT2 (aspartate transaminase AAT2): null, homozygous diploid, systematic mutation set PMID:25071194
- VPS8 (CORVET complex membrane-binding subunit VPS8): null, homozygous diploid, systematic mutation set PMID:25071194
- SLT2 (mitogen-activated serine/threonine-protein kinase SLT2): null, homozygous diploid, systematic mutation set PMID:25071194
- SRB5 (Srb5p): null, homozygous diploid, systematic mutation set PMID:25071194
- FYV8 (Fyv8p): null, homozygous diploid, systematic mutation set PMID:25071194
- ADH1 (alcohol dehydrogenase ADH1): null, homozygous diploid, systematic mutation set PMID:25071194
- GRR1 (SCF ubiquitin ligase complex subunit GRR1): null, homozygous diploid, systematic mutation set PMID:25071194
- SHE4 (She4p): null, homozygous diploid, systematic mutation set PMID:25071194
- CDC50 (aminophospholipid translocase regulatory protein CDC50): null, homozygous diploid, systematic mutation set PMID:25071194
- KRE28 (Kre28p): null, homozygous diploid, systematic mutation set PMID:25071194
- SNF7 (ESCRT-III subunit protein SNF7): null, homozygous diploid, systematic mutation set PMID:25071194
- BUR2 (Bur2p): null, homozygous diploid, systematic mutation set PMID:25071194
- PHO23 (Pho23p): null, homozygous diploid, systematic mutation set PMID:25071194
- PLC1 (phosphatidylinositol phospholipase C): null, homozygous diploid, systematic mutation set PMID:25071194
- BUD32 (serine/threonine protein kinase BUD32): null, homozygous diploid, systematic mutation set PMID:25071194
- END3 (End3p): null, homozygous diploid, systematic mutation set PMID:25071194
- RPL31A (60S ribosomal protein eL31 RPL31A): null, homozygous diploid, systematic mutation set PMID:25071194
- KTI11 (Kti11p): null, homozygous diploid, systematic mutation set PMID:25071194
- VMS1 (Vms1p): null, homozygous diploid, systematic mutation set PMID:25071194
- ERG2 (C-8 sterol isomerase ERG2): null, homozygous diploid, systematic mutation set PMID:25071194
- BUB3 (Bub3p): null, homozygous diploid, systematic mutation set PMID:25071194
- VPS36 (ESCRT-II subunit protein VPS36): null, homozygous diploid, systematic mutation set PMID:25071194
- SNF6 (Snf6p): null, homozygous diploid, systematic mutation set PMID:25071194
- HTL1 (Htl1p): null, homozygous diploid, systematic mutation set PMID:25071194
- IES6 (Ies6p): null, homozygous diploid, systematic mutation set PMID:25071194
- HFI1 (Hfi1p): null, homozygous diploid, systematic mutation set PMID:25071194
